Organism: Mus musculus
Source: RegNetwork

Targets (376):
Cdk5r1, Tfap4, Tbx4, Ctsf, Mras, Tmem54, Emx1, Pknox1, Znrf1, Taf4, Nedd8, H2bc6, Ccdc92b, Lingo2, Tpm3, H2ac6, Kctd4, Ngfr, Shmt2, Wdr37, Oaz2, Hic2, Col12a1, Brap, Sh3pxd2a,
Mrpl33, Znfx1, Chpf, Csnk1g1, Rusc2, Ilk, Zfp827, Qrich1, Wnk4, Fbxl20, Ssc4d, Sertad2, Tmem94, Gtf2ird1, Git1, Sema5a, Tmem25, Grk5, Fstl3, Phtf2, Raver1, Col27a1, Trim9, Nudt16l1, Atp2b2,
Rai1, H2bc27, Slc6a1, Tcea3, Hnrnpa1, Ide, Nf2, Brd4, Dbp, Lzts2, Slc16a11, Exoc5, Ptafr, Cdk17, Smarce1, Serinc2, Ube2l6, Robo3, Kcnc4, Itga7, Mll2, Ccne1, Nucleolin, Mllt6, Sp8,
Spon2, 1700030J22Rik, Nat6, Mlf2, Fxyd1, Nrp2, Ccdc78, Cdr2l, Fxyd7, Bmal1, Magix, Sec24c, H13, Tmem150a, Plekha6, Tsc22d2, Prr14l, Psd, Ubn1, Zfp395, Flt3, Fbxo44, H3c10, Gtf2i, Fosl2,
Pef1, Max, Emc6, Myoz1, S100a13, Mcrip2, Cd37, Fam107b, Fiz1, Aup1, Nfat5, Pou2f3, Ambra1, Apc2, Septin5, Clk3, Prkab2, Foxc2, Coro2b, Szrd1, Fam193b, Acot7, Stx6, Mtmr2, Smg9,
Rmnd5a, Rassf8, Slc25a53, Zbtb8a, Zc3h13, H2bc8, Ptpn1, Camkk1, Ly6e, Myod1, C1qb, Pld3, Adgrb2, Ccdc30, Vav2, Rbp7, Gprc5c, Cdc42, Ccl11, Tsc22d3, Kdm4a, Susd2, Ip6k2, Ensa, Map2k1,
Ebp, Dixdc1, B4galt2, Ccdc93, Igdcc3, Epha2, Sfrp4, Ephb2, Pnkd, Cep19, Senp1, Cgrrf1, Ubfd1, Hmgcr, Pcolce, Tbc1d25, Dhdds, Dennd2b, Fgf1, Gde1, Fhip1b, Vps37d, H3c11, Hibadh, Sel1l,
Slco3a1, Dnd1, Nacc1, Kif3b, Micu1, Sprr1a, AI118078, Ttl, Osr1, Ybx2, Bmper, Piga, Mettl3, Ppp1r1b, Steap3, Adamts18, Mlec, Zbtb22, Hbegf, Porcn, Shkbp1, Kcnc1, Usp12, Podnl1, Mtf1,
Cbx5, Epop, Slc11a2, Rprd2, Zdhhc9, Tnip1, Fabp2, Tubb3, Azin2, Ptrh1, Tmco5b, Scai, Dyrk1b, Scn8a, Ttc39c, H1f1, Tex264, Pip4k2c, Mtmr10, Trf, Spag5, Pard6a, Suv39h1, Cd72, Dag1,
Sdc2, Otub1, Mcrs1, Ehmt2, Fhip2b, Esrra, Gnb2, Kif9, Tppp3, Elovl6, Sh3rf2, Vps11, Gm867, Ank1, Mthfr, Smg1, Dnaja3, Esrrg, Xylt2, Rasal1, Retreg3, Adgrg2, Ccdc97, Twf1, H3c14,
Zswim9, Timm17b, Armcx6, Lmnb1, Necap1, H1f2, Rexo2, Cldn2, Klc2, Csnk2a1, Smad1, Qtman, Cops7b, Nhsl3, Rasl10b, Nucks1, H2ac8, Chd8, Fmr1, Snx1, Arhgef5, Hoxc6, Kcnb1, Pds5b, Map3k11,
Pitpnm2, Adgrb1, Ark2n, Trappc10, Reps2, Cdx2, Parp16, Ppp1r18, Pappa, Bpifb2, Doc2a, Cib1, Prrg3, Pcp4l1, Lypla2, Tcf12, Camk2g, Sebox, Niban1, Tarbp2, Hpn, Tmprss6, Gast, Scyl1, Gtpbp3,
Ager, Lmnb2, Slc27a4, Stx8, Egln2, Kcnc3, Jarid2, Hic1, Ldb1, Snrpa, Wdr20, Itga9, 2310061I04Rik, Atxn7l2, Psmf1, Grin1, Ntrk2, Lhx6, Bin1, Lingo1, Pcdh15, Ubald1, Obsl1, Uqcrfs1, Ints3,
Prx, Cda, Ankef1, Rhob, Kcnk5, Esyt1, Taok2, Tsen2, B3galt5, Kif21b, Slc12a5, Nfib, Lmod1, Ccdc167, Frmpd4, Dgkg, Srf, Akap3, Kdm2a, Tbkbp1, Dab2ip, Dnmt1, St3gal3, Cops7a, Plcd4,
Rnf152, Nr6a1, Fchsd1, Usp37, Celf2, Asph, Cabp1, Map6, Gpx2, Eda, Zdhhc19, Crtc2, Ccdc136, Itgb4, Sbf1, Sptbn4, Kcne3, Soat2, Fbxl3, Ggt7, Clptm1, Fance, Smg6, Rab3d, Tmem106a,
Dpy19l1

Regulator: mmu-miR-760-3p
